Organism: Mus musculus
Source: Gene Ontology annotations
Aspect: biological process
Evidence codes: IDA direct assay; IEA electronic annotation; IGI genetic interaction; IMP mutant phenotype

Genes annotated directly (16):
- Adrb1 (adrenergic receptor, beta 1): acts upstream of or within, IGI with Adrb2 PMID:12387862; IGI with Adrb3 PMID:12387862 | involved in, IEA
- Ptch1 (patched 1): acts upstream of or within, IMP PMID:11784021
- Bbs2 (Bardet-Biedl syndrome 2): acts upstream of or within, IMP PMID:15539463
- Gdf15 (growth differentiation factor 15): involved in, IDA PMID:28572090
- Gnas (GNAS complex locus): involved in, IMP PMID:23839232
- Adrb2 (adrenergic receptor, beta 2): acts upstream of or within, IGI with Adrb1 PMID:12387862; IGI with Adrb3 PMID:12387862 | involved in, IEA
- Socs2 (suppressor of cytokine signaling 2): acts upstream of or within, IGI with Ghrhr PMID:15690087; IMP PMID:15690087
- Alms1 (ALMS1, centrosome and basal body associated): acts upstream of or within, IMP PMID:16513793
- Fxn (frataxin): acts upstream of or within, IMP PMID:17404227
- Lgmn (legumain): acts upstream of or within, IMP PMID:12775715
- Atxn2 (ataxin 2): acts upstream of or within, IMP PMID:16293225
- Plac8 (placenta-specific 8): acts upstream of or within, IMP PMID:21982742
- Ankrd26 (ankyrin repeat domain 26): acts upstream of or within, IMP PMID:18162531
- Adrb3 (adrenergic receptor, beta 3): acts upstream of or within, IGI with Adrb1 PMID:12387862; IGI with Adrb2 PMID:12387862
- Rai1 (retinoic acid induced 1): acts upstream of or within, IMP PMID:15746153
- Stc2 (stanniocalcin 2): acts upstream of or within, IMP PMID:18258678

GO term: negative regulation of multicellular organism growth
Any process that stops, prevents, or reduces the frequency, rate or extent of growth of an organism to reach its usual body size.
Identifier: GO:0040015
Synonyms: negative regulation of body growth; negative regulation of body size
Parent terms: is a regulation of multicellular organism growth; is a negative regulation of developmental growth; is a negative regulation of multicellular organismal process
Regulates: negatively regulates multicellular organism growth
